Organism: Mus musculus
Source: miEAA, miRWalk GO mature

microRNAs (2):
- mmu-miR-297a-5p
- mmu-miR-34b-5p

microRNA set: GO0017089 glycolipid transporter activity
